cellular response to fluid shear stress
Sus scrofa, Gene Ontology annotations

Any process that results in a change in state or activity of a cell (in terms of movement, secretion, enzyme production, gene expression, etc.) as a result of a fluid shear stress stimulus. Fluid shear stress is the force acting on an object in a system where the fluid is moving across a solid surface.

Identifier: GO:0071498
Parent terms: is a cellular response to stress; is a response to fluid shear stress
Child terms with annotated genes: cellular response to laminar fluid shear stress (2)
Aspect: biological process
Evidence codes: IEA electronic annotation; ISS sequence or structural similarity

Genes annotated directly (1):
- MEF2C (myocyte enhancer factor 2C): involved in, ISS

Genes annotated directly: involved in, IEA (4):
HAS2 HDAC3 NFE2L2 PKD2

Further genes annotated to more specific terms (1):
ASS1
